Organism: Acinetobacter baumannii AB5075
Source: iModulonDB, dataset precise139
Method: independent component analysis of an RNA expression compendium
Expression variance explained: 0.56%

Member genes:
- ABUW_0116: hypothetical protein [Function unknown]
- ABUW_1645: transcriptional regulator, TetR family [Transcription]
- ABUW_3571: lipoprotein, putative

iModulon: ABUW_1645 OE iModulon
Function: iModulon capturing the overexpression of ABUW_1645 in AB5075_VIR-O_AV-T project
Category: Genomic
